THRB (thyroid hormone receptor beta)
Homo sapiens, DoRothEA, low-confidence levels D and E

Confidence scale: A (highest, curated) to E (lowest, predicted from motifs or co-expression)

Confidence E, negative mode of regulation (1):
CGA

Confidence E, positive mode of regulation (730):
BRCA1, SMAD3, TAF7, COPE, FLRT2, PGR, ANKRD27, EFCAB14, NR3C2, BCAR1, KLRD1, AP2S1, PSMA6, ZMYND11, SEC14L5, NRXN3, SRARP, CAB39L, STON1-GTF2A1L, PRRG3, RNF38, SORBS1, TJP1, EHMT1, PPP2R5D,
TLCD4, DNM2, SERINC1, PEX19, MAGOH, TLE2, TMEM132B, ITGB1, ATP13A4, POPDC1, MXI1, CERS2, ZNF567, MEIS3, DEPTOR, SFPQ, MED15, NLK, SAMD8, NPM3, RABGAP1, PRKN, ARFRP1, JCAD, EXTL1,
ARIH2, GLRB, CNTN1, HPN, KCNMA1, TSPAN33, ERGIC1, MYO9A, IL11RA, TMEM91, IZUMO2, TSPAN2, TICAM1, ZNF329, SCRG1, DENND1C, NLRP12, TMX4, CCL3L1, RFC1, FBXL17, CREBL2, DNAI4, PGM5, DHTKD1,
TMEM181, SZRD1, NACC2, MSRB3, PLD5, WLS, TMEM45B, PRKG2, CHRM3, TMEM52B, SASH3, TACC2, ROCK1, KLHL38, SLC12A6, EPM2A, HSPB7, YIF1B, TEF, NCOA2, CEACAM19, S100A16, ZBTB4, POTEF, FERMT2,
CAB39, LCLAT1, CR1L, PBX1, SPEF1, PROCA1, CSRP1, ZFP42, MAP1B, CELA3A, AGA, RPL7A, ALLC, PAX6, DMD, DDX54, PLXDC2, LMO3, FOXN3, SLC4A3, ANKRD24, PCDH7, PLCL1, SH3RF1, YAP1,
CRTAP, PARM1, AK2, ZIM2, R3HDM4, KDELR1, MTURN, SCN11A, AGPAT3, PLN, SLAMF9, ELK3, CIDEC, PSTPIP2, SLC2A12, IKZF4, OSR1, GPR20, SATB1, MFSD1, AQP6, DCAF6, PDGFC, SCN2B, MAP1LC3A,
RAB19, HP1BP3, CELA3B, SNRNP70, TAGLN3, KIF13A, FAM162B, GAREM1, RAB11FIP1, ARL8B, MLXIPL, CCR8, DIPK2A, TAB2, HORMAD2, SLC6A12, GRB7, RIPK1, CCDC88A, NDUFAF4, NDRG3, UIMC1, KCNJ18, SNX18, LRIG1,
SAP30L, TET2, MITF, DDR2, SIRT6, PTPRR, THEM5, C1QTNF7, TULP2, LTB4R, CNST, ZNF728, SLC18B1, GULP1, TRIM5, ADCY5, ACP2, SOX5, ATP2A2, JAZF1, CHCHD1, CPEB3, RASSF3, B3GLCT, ALDOA,
FAM20B, SASH1, AMT, PID1, IDS, MYPN, INPP5A, FHL1, DOCK11, DNAH9, PPM1L, TBL1X, INTS3, TMEM47, OSGIN1, NLRP10, TARS3, DOT1L, MYH6, HS6ST3, PRKAR1B, ADGRL3, PPM1A, HMGB1, FNDC11,
MAGEB3, C22orf39, PARD3B, TLE3, ADAMTSL2, PSAPL1, SLC17A4, UBE4B, CSDE1, DMTN, WFDC13, SESTD1, GRPEL2, APOBR, CA5A, ZNF106, NEXN, PJA2, KIFC3, DIPK1A, SPIN1, NFATC2IP, CCDC183, POR, ZNF704,
TMEM265, FERMT1, PMS2, NECAB1, OLFM2, NSUN4, VPREB1, AMPD3, SLC35A5, GIGYF2, LTK, LHPP, MBNL1, LRRK2, CEP126, FRMD6, JAM3, DIAPH2, MIMS2, RIOK3, KCNMB1, ZNF714, FOXP2, RCC2, ABCB5,
RIN1, KCNB1, THBS1, S100A14, TUBGCP6, ZFP92, NTN4, EEF2K, SLC24A3, IFI35, SLC22A24, VKORC1L1, RRP12, WASHC2C, DCAF7, LMOD1, AR, C16orf54, PRKAR2B, TMEM200B, BTBD16, CDC14B, WDR47, NPNT, TCAIM,
ANKRD9, PBLD, NUMBL, ACAD8, ADAMTS17, C3orf62, ABCA2, NFIA, ADAMTS15, EFCAB3, ZFYVE21, MXRA8, PTPRCAP, CORO7, HTR3D, PKD2, NLRP5, CYP2U1, MCF2L2, SEPTIN9, PARP6, BMPR1A, ICAM2, CAP2, TRPM2,
PLSCR4, SETD7, ZNF19, WNT11, KDM4B, SLAIN2, SYNE1, TEX44, LIMCH1, NKIRAS1, STPG1, TMEM190, ERCC6L, SHROOM1, UBR2, S100A10, ANTXR2, KAT6B, HAS1, ZGPAT, CEACAM1, NF2, DUSP19, OR10A4, TFR2,
H2AZ2, PRPF18, FAM220A, ATP9A, GKAP1, FGF8, DIP2A, NDST1, ANO6, TMEM236, EHBP1, WDR55, KCNAB2, ITFG2, TRAK2, SOX13, SYCP3, DSTN, SGCB, TRIM16, WWC2, CDS2, IDH3A, ZC3H14, KNCN,
DEFB128, ACKR5, PKIG, ARSD, RORB, ANAPC5, EIF4E3, BCKDHA, DNAJB4, PAM, MYH11, FBF1, RPS6KC1, SIRT1, SLC36A3, OSCP1, CDKL1, PYGM, BEST3, WWC3, SLC25A42, TRIP10, GSN, IL2RG, SERPINF1,
COX6B1, TMEM150B, DST, ZEB1, CREM, ZP3, TMEM106C, VTI1B, NADK2, SERINC3, AMMECR1, PDZRN3, DDX19A, TTLL7, ASB16, JPT2, TCHHL1, EHD1, SNX4, MVB12A, TFDP2, STK32C, PTPN14, ZNF77, MFAP3L,
PLA2G4F, HTR2A, ADIPOR1, ACOT6, CDK13, TLK1, NUCB1, C1QTNF1, MLKL, C19orf48P, NAA35, PPFIBP1, KCP, PGLYRP1, MOCS2, RAP1A, UBXN2A, CD68, TMTC1, LYPD8, TES, OXR1, SYNPO2, SYTL1, TUSC3,
KMT2C, GNAL, KATNIP, HDAC9, PRM1, ZFPM2, GKN2, WDR59, NID1, TRAF1, NEGR1, PNPLA2, DIO1, OSBPL1A, ZNF831, PAPOLB, C14orf132, APBB2, ABHD3, KCTD16, A2ML1, RAPGEFL1, NXN, ABAT, TMEM54,
DOP1B, RUVBL2, SRRM5, WDFY3, RNF150, TNS1, CNNM4, RCAN2, FBXL3, IL31, ZNF513, NANS, RHOT2, PLEKHA2, TOP1MT, STXBP5, CEACAM16, EBF1, FILIP1L, CAPN2, NISCH, TRGC1, ABCA5, WDR70, PTPN21,
CEP164, UBE2H, CSNK1G1, GPX4, CLEC5A, BTC, MBD5, LRRC2, SGSM1, BRD7, PGM1, SNRPN, TRAK1, PPP2R5C, OCM, PDE5A, CLASP1, PPP2R3A, SMKR1, AGPAT4, MIER3, SEMA5B, METTL16, BCAT2, NLRC5,
PITPNM2, RNF180, MAPKAPK3, NACAD, AAR2, TLR3, MYOM1, NBEA, WASHC2A, ZBTB38, TGIF1, MAPKAP1, CCSER2, EIF4E, STARD9, DOCK1, PIK3R1, ZRANB1, BCL2, ALDH3A1, ADCY7, UBE2G1, TLN1, MRPS6, PDLIM5,
ZNF320, DIXDC1, TUBA1C, LMNA, SLC25A37, ACER1, NRF1, RBL2, TMEM245, PALLD, TGFBR3, LRIT3, MDM4, SLC23A2, MAPT, CYSLTR2, TOR1AIP1, CDKN3, DOCK7, FKBP11, ABCC9, ABR, NLRP2, VEZF1, ZYG11B,
HLF, PHYH, CPE, SPTBN1, OSBPL7, HKDC1, PDE3A, FYCO1, SYDE2, SMIM22, NDST2, GAB1, CBFA2T2, PSMG3, ADCY9, STAC, REV1, OTOGL, DHX30, CARD10, PSME3, TRIM58, GDPD3, SH3YL1, DIP2C,
SREBF1, LARGE1, TNRC6A, WDR7, CAVIN2, TRMT112, RGS5, ACOT9, WASF3, CCDC88B, PTGER3, EIF3D, ANKRD40, BECN1, RTL5, CYBRD1, RALGAPA2, DENND2D, MYH9, GSDMB, PLEKHM1, ALDH1L1, TAGLN2, TMCC2, PEBP4,
ZIM3, SLMAP, ZNF138, ANO5, DAAM2, RITA1, C19orf38, C1orf54, MTFR1L, WNT5B, AKNA, TBC1D1, BRAT1, SPOCK1, NPAS1, PRKAG2, CNTLN, NEO1, EML2, SPART, SNX9, SORBS2, YPEL5, PLEKHA5, ACTL9,
SYNDIG1L, CFL2, PPARA, ADAMTS13, TPTE2, ILF3, PABPC1L, ZFYVE9, MYOD1, DBR1, GRAP2, SHD, GHR, NEK7, CD302, SNX7, DNAAF9, CACHD1, MPP7, OCM2, AMMECR1L, POLR2D, AZU1, FILIP1, OR2G6,
MKNK2, PPP3CB, EIF2AK1, PRUNE1, P2RX7, PRR14L, SIGIRR, CHRNA3, ANO1, WDR93, TVP23A, WDR64, NEK1, ALDH9A1, APOA5, NFE2L1, GID4, DCBLD2, DGKG, NMRK2, TRABD, E2F1, SLC26A8, TBC1D22A, KIDINS220,
OSBPL10, ATL3, PPP1R9A, CDH13, KDM7A, ITIH1, PARD3, RRBP1, SPATA45, KATNA1, ADGRG1, MPDZ, TCAF1, ANKRD33B, SRCAP, GPC4, DDX39B, CASK, SIPA1, TTC24, TSLP, TEAD1, FAM124B, ZMPSTE24, RBM39,
PRKG1, IKBKB, CAV1, COMP, ANKS1B
